Organism: Homo sapiens
Source: Harmonizome dataset DISEASES Text-mining Gene-Disease Association Evidence Scores
Set type: disease
Association: gene-disease associations from automated text-mining of biomedical literature
Measurement: association by text-mining

Genes (1246):
COL17A1, SERPING1, FLG, CD79A, UROD, CCL17, CD4, TSLP, KNG1, IL31, DSG1, DSG3, ACE, MS4A2, IL4, C1S, COL7A1, CCL27, FCER1A, RNASE3, CCL22, F12, TNF, TAC1, KLKB1,
HRH1, ICAM1, DST, PPL, IL5, TNFRSF1B, C5AR1, LORICRIN, PSTPIP1, SPINK5, DSP, IL1A, NPS, DSC1, FOXP3, IVL, UROS, SELE, IL1B, SHARPIN, CCL13, STAT6, HFE, ALB, CMA1,
CSF2, CCR3, CSN1S1, C1R, CABIN1, FCER2, ADSL, CXCR3, IL2, CXCL10, NGF, MEFV, HSPG2, CCL2, SERPINA4, IL1RN, HARS1, NLRP3, FLG2, PIK3C2A, CAMP, CCL26, CCL5, IL13, TLR2,
VCAM1, CD86, IL10, POMC, PTGDR2, CD40, IL2RA, CD68, CXCL8, TARS1, CCL11, CD63, KLK5, IL6, FN1, KLK7, PTGS2, EVPL, CCL20, CCR6, OSMR, DEFB4A, CASP14, STAT3, SELL,
HRH4, MPO, TPT1, KRT14, NELFCD, XPNPEP2, CPOX, CARD17P, HLA-DRB1, SERPINB1, TGFB1, CRP, ITGA6, CD80, CCL18, F2RL1, PTGS1, HLA-B, SELP, HRNR, HLA-C, CCR5, CXCL1, CXCL9, TGM3,
FTL, PTGDS, DOCK8, FTH1, TMEM79, TRPV3, PDE4A, ADSS2, CRLF2, KCTD7, IL18, IKBKG, DSC3, STAT1, SLC39A4, EPX, CD69, PRF1, EGFR, C3, TMEM232, MACF1, ADAT3, TRIM21, RNASE2,
TRIM24, IL17A, HLA-DQA1, CD207, KLK6, ITGAM, C4A, PCLAF, IFNA1, IL16, ALOX5, MMP9, VIP, TRPV1, TARS2, ALPG, ALPP, ALPL, CCL24, CD40LG, LYZ, FADS2, KRT1, EHF, KRT16,
TLR4, CALCA, MME, CCL3, MIF, CDSN, CD83, S100A7, S100A8, PFDN4, CD19, SOD2, ELANE, SOCS5, SPINK9, IL4R, TBX21, S100A9, HSF4, ALAD, AARS1, TGM2, COL6A5, HNMT, SYK,
AURKAIP1, ACTL9, ITGAL, CCL8, SEMA3A, PSIP1, ZNF750, CTLA4, F2, GOT2, SNRNP70, NCAM1, MUC1, CD163, CD1B, BTD, TLR7, GZMB, HLA-A, NACA3P, FOXH1, PLG, GOT1, IDH2, NOD2,
RO60, SRRM1, SELPLG, SLC25A46, BDKRB2, CD1C, CCR7, TGM1, CD44, CYP1A2, KRT10, GATA3, CAT, PFN4, ITGB4, TMEM11, CCL21, CD276, TACR1, JUN, CRH, TF, KLK14, CFP, CCL1,
PFN2, PLAT, CCL4, F8, MX1, IDH1, DPP4, FCER1G, CYSLTR2, CPN1, CXCL11, INS, SPINK6, EDNRA, SARS1, IL33, PFN1, IFNG, PDCL, TRAC, CCR8, IL7R, TLR9, PTGDR, HDC,
A2ML1, AHR, CXCL2, OR10A3, EMSY, TLR3, TNFSF4, SERPINF2, RNASE7, LPP, FBXO17, HMBS, MED28, SPRR4, MCUB, PHF11, HECA, CLEC4C, FASLG, ZGPAT, DCD, SPRR2D, LCE3B, IGHE, HRH2,
LCE3C, PLA2G1B, CD5, LTC4S, TNFRSF1A, PRR9, VNN3P, CISH, CTSE, STAT4, NAT9, F3, OVOL1, HLA-DQB3, HLA-DMA, CCR10, HSPD1, TYK2, TNFSF13B, TRPA1, KRT17, SPG7, LTB4R, RNF31, MMP2,
PRTN3, SOCS3, SRCIN1, LAMC2, PRCP, IL22, SERPINC1, RDH11, MMP1, PPBP, IL3, GSTA3, GSTA2, CCL7, GSTA4, IL17C, LAMA3, CYSLTR1, NFKBIA, CD1D, GSTA1, SCARB2, TNC, ADAT1, HLA-DPB1,
LAMP3, TSPO, CD36, FUT7, IFIH1, NACA, TLR6, MMP3, LTA4H, PPARA, HLA-DQB1, CTSG, CXCR2, TLR5, CCL19, ATP12A, ATP4A, HRAS, TPM1, F11, LCE2B, FCGR1A, PF4, TYR, SUMF2,
CYTL1, ICAM3, TRIM33, C1QBP, PPOX, GARS1, CX3CL1, NAA50, LALBA, ECPAS, MICU1, LIM2, PPARG, NR3C1, GUSB, SCARB1, HPX, VWF, HP, LTF, NTS, CD58, HBA2, LAP3, AGR3,
HPR, SHBG, TXK, FARSA, HERC1, TMIGD2, CGREF1, COL24A1, ITGA4, MASP2, DPT, SART1, PTAFR, SPTLC2, PDE7A, TPMT, VIT, FCGR2B, CARD14, LAMB2, PITPNB, POLK, FOS, CYP1A1, CLDN1,
GCG, TPSB2, CD300LB, NCDN, INA, ITGAE, IFNA2, HSP90AA1, IL23A, MYD88, MB, KRT3, VEGFA, AKT1, LAMB3, STK40, FLNA, ACP3, GAPDH, PDC, IDO1, NCAPH2, LELP1, CTRL, ALAS1,
MRGPRX2, PLA2G4A, CR1, CD34, MMP8, GNLY, CRHR1, NID1, BLMH, INPPL1, CXCL13, AMBP, MIXL1, IFNL1, NFKBIZ, PGLYRP2, IL7, LRPAP1, MMD, GPX1, BDNF, IL32, NTF3, MST1R, LCE5A,
OAT, TG, NPY, TIMP1, CER1, PRRC2A, SPRR1A, RORC, GPX5, ITGB2, CCR2, HLA-DQA2, GPX4, DSG4, RAG2, JAK2, SMPD1, APOLD1, LCT, FECH, HMOX1, CX3CR1, CDH1, IRF2, IGHV6-1,
MRC1, PTPN12, B3GAT1, SLC6A19, VPS50, KRT75, IL36R, PPIG, HBA1, PCNA, TNFRSF18, B2M, LAG3, YBX2, STARD4, RAC3, BDKRB1, GRP, LCE3A, TPO, DEFB103B, AQP3, NFAT5, RAC1, KLK12,
PDCL2, CLEC2A, NELL2, PTGER4, TIA1, SLC30A7, CHD4, RAG1, MRAP, MAMDC4, EEF1A1, C3AR1, CD7, IL10RA, CCNE1, SELENOI, TLNRD1, CEP68, DEFB1, BCHE, CCR1, PGM1, HLA-DMB, ISG15, FGF7,
HMGB1, NARS1, SRC, JPH4, RELA, SST, PLA2G2E, PLA2G2F, JUP, DSC2, ARHGAP42, SFTPD, PADI3, SH3RF1, HDAC3, IL33R, DAND5, PLAU, MMP10, NOS2, LTA, PTPRC, TNFSF18, CYCS, KLK1,
C4B, AGPAT5, MOSPD3, STING1, DECR1, COLQ, LYN, NGFR, PGLYRP4, MAPK8, CSTA, CXCR1, PIGA, LCK, ASB8, ACRV1, PLA2G2D, HLCS, MVK, THY1, KATNAL1, MSMO1, KLK11, S100A11, RRAGD,
LY75, CD27, REL, CASP8, LYVE1, MORC3, MAPK3, ODC1, SERPINA1, PLCG2, RPS3, CHST11, MMP7, CALM3, SELENOO, CALM2, CD8B, SPP1, SCARF1, LRRC32, IL15, PKP3, CLDN7, FRMD4B, SLC17A5,
ABCA12, CALM1, MAG, NAT1, KLK8, RPRD1B, CARD11, KDELR1, TDO2, MMP12, KRT71, HPGDS, DEFB103A, CXCL12, CASP3, KRTAP10-9, ASPRV1, HSPA4, INSL6, SLC30A4, VEGFC, NEUROD1, CP, PROC, ENPP2,
HAND2, SOCS1, IL12RB1, SGPL1, RBCK1, BTK, NTF4, CSF3, IL9, RFXANK, DMD, ABHD14A, CXCL5, AADACL3, LAT, TLR1, CFI, DNAH8, IGHV3-9, HLA-G, CSN3, CMKLR1, EPN3, CDAN1, TCHH,
PER1, SLC12A8, TFRC, IL1R1, MGAM, RABGAP1, AHSG, FIP1L1, TP53, CNR1, APP, NCF4, SYNE3, CKLF, IFI16, TGFB2, IL12B, SPEG, ARL5A, RAX2, SMARCA4, HLA-DRB4, CTSS, NLRP12, F7,
GGT1, MBL2, PTPRD, CMAS, OAS2, DDX60, TRPM8, BCL2, ALAS2, RNASEH2A, PTGES, IFNB1, CUTA, FOXN1, IGHM, NRL, IL19, NRG1, TCN2, NFAM1, MLPH, IL31RA, MGP, TNFSF10, NCKIPSD,
FADS1, CD46, KLK13, CD59, MASP1, EFHD2, GSTP1, TRAF3IP2, S100B, ACKR1, DHODH, SPRR2B, LCE3D, ADAM17, NR4A1, ARHGEF1, MUC5B, KRT2, SMARCA2, HAS2, PGLYRP3, PTPN18, GTF2F1, PTPN11, IL1RAP,
NDUFAF1, MC1R, CCL28, SERPINH1, FBXL7, ADAM19, HBEGF, DSG2, OSM, CCDC80, LANCL2, KRT6A, MYG1, OR6B1, OCLN, NCF1, ANK1, CD72, RIPK3, PLA2G3, FAF2, ACTG1, TOX, TMPO, CXCL3,
CYP26B1, SEBOX, C2, HOXC8, ORMDL3, UCN, FUT4, KRT72, IFNE, CYP2B6, SKIC8, KRT13, GSTM2, GALNT6, GNG8, LAMC1, IL25, PSMB8, CD55, DDX19B, SKA2, NAT2, ATR, ANXA5, ASB9,
ACTB, ABI3BP, RIPK2, TBXA2R, AR, ITCH, RIPK1, FKBP1A, PIF1, SERPINB13, RAB12, LAMB4, AGPS, LDHC, OTC, RCE1, SKA1, MESD, FBXO2, USP15, GLS2, TGM5, PEG3, GOSR2, IFNK,
HNRNPM, AZU1, BMP2K, CD28, TPSAB1, NCF1C, PIK3CA, COL4A3, LDHA, BATF2, MRGPRD, PPARD, JAM2, TGM6, SNRNP40, PIGC, LSS, TRIM16, IFT122, FMN2, FAS, SPRR1B, TRIP10, LPIN2, BHLHE23,
KEAP1, SFTPA2, MADCAM1, PIGN, CD8A, FOXC1, MED10, GALNT1, BCKDHB, MUC16, G6PD, TOP3A, BASP1, CARD8, MMP26, SLITRK1, ALOX12B, NLE1, PLA2G5, CD200, CREG1, NLRC4, SFTPA1, ORM2, DHX15,
PORCN, UBR5, PTH, PTGER3, APEH, PIP, GRHL1, SEC23A, ADCYAP1, MAD2L2, CD1E, KIF27, AGR2, DGAT2L6, LCA10, CDCA2, SMOX, PTPN6, RBBP9, HSD11B1, RHOBTB2, ITSN2, SUCLG2, FGFR3, FCGRT,
RPS6KA5, PA2G4, ALK, KRT4, OVGP1, C5AR2, KITLG, NCR1, FASN, ETS2, KRT37, IL4I1, ITGA3, AIM2, SEZ6L2, MVD, PRLH, FERMT1, PNMT, GBA1, LAMA5, COA8, PPP2R1B, NRAS, COL4A2,
PRDM1, BBOX1, FBLN2, CGA, DCT, PLEC, KNTC1, NISCH, PAOX, KRAS, AHNAK, TRAF5, SULT2A1, MYO9B, ORM1, CERT1, FES, ACD, HAMP, STAB1, EOMES, FSTL1, TMSB4X, FRK, IGKV1D-42,
WARS1, VCL, ENTPD1, HAL, ABR, DAP, MIR27B, DYNLRB1, HDAC4, MKI67, CRNN, ZHX2, LIPA, F13A1, H1-1, SLC35B2, NID2, NDUFA5, ADAM9, CTBS, DYNC1I2, PYCARD, GPR135, RARB, CD200R1,
BTLA, HJV, PI3, CFB, COBL, TMC6, NUP153, FOXG1, CRHBP, PRAMEF9, TFR2, CFH, HSPB7, AKR1B1, MAFF, MAPK14, IRF1, CD3D, FBLN1, ETFA, KRT9, CYBRD1, CHRNA4, ITIH4, KERA,
COX5A, SLC40A1, DCPS, HSD17B1P1, IGLL5, SHB, CHAT, SDC1, DLL1, IGF2-AS, ACAP3, SRPX2, B4GALNT1, ZBTB48, GNRH1, TXNL4B, PHB1, MED12, CFL1, KYNU, MUC7, ANGPT2, COL4A6, FBN2, ANGPT1,
UGP2, ERBB4, OR5K2, HLA-DRB5, GET4, SCGB1A1, KRT15, SAA1, CASP9, FCGR2A, DYNLT1, ADAR, SPTLC1, NPTXR, SKIL, AMY2A, CTSH, ECI1, ATG16L1, GFER, ABCC6, OR10A4, CBLIF, CRHR2, RPS6,
DEGS1, KLHL27, CDK2, SLC2A1, SSTR1, TST, CST6, PDPN, EIF2AK3, ZNF12, FUT2, CD160, HSPA9, CDK4, NONO, SEMA4F, CALML5, SAA2, RPS5, F5, MTOR, ADGRE3, TNFSF8, BCL2L1, GRPR,
COL4A4, COL4A1, BPI, AMD1, NR5A2, S100A2, FGF2, PTGFR, EPHA4, SETDB2, CD209, P2RY2, EPGN, GBP1, CARS1, RBMS1, NHERF1, AKR1C2, KLF10, EMCN, GLUL, KIF3A, CD70, RPL8, PKP2,
GAST, HCCAT5, BCL7B, CORO1A, PGLYRP1, ACHE, MECOM, IFI35, TNFRSF21, NMRK2, PLEK, WDFY2, RAB31, CYBA, TARBP2, TJP1, CTSC, NLRP10, NMNAT2, DEFA4, PRDX4, GADD45G, CXCL16, TUBGCP4, PLCH2,
SPTB, QRSL1, PRSS21, JAK1, CARD9, FABP5, MTHFR, WAS, TRH, GGT2P, HBD, GRHL3, MIR22, SLC24A4, ABCG2, ESAM, GCLM, SPRR2A, AATF, NFATC2, FGFR2, TACR2, ESD, IVD, ATP2A2,
PCDH1, LAMP2, TLK2, SLPI, RELB, DAXX, NUDT9, CD300A, LUM, ELOVL6, MICA, PYDC1, GRHL2, ETNK1, CYP1B1, PTS, ESPN, MBTPS1, CLOCK, HYLS1, BCAM, AREG, S100A3, IFNA5, VNN2,
SPI1, EPHA6, SERPINA6, LSR, ALLC, SH3BP5, KLK10, SLC16A4, ASAH1, INTS11, RBBP7, PRL, ERBB2, ITGA2, CTSL, ALPI, PRODH, P2RX7, ACTA1, LCP1, IL18BP, CYP27B1, FKBP8, TYROBP, MMUT,
TIMP2, NLRP1, LAX1, SLC14A2, S1PR4, GLI1, FER, LAD1, ASAH2, PLCB3, TKFC, CYBB, PCDH8, FYN, SPSB1, TNFRSF11A, GPHA2, ANOS1, GRB7, BGN, OPRK1, ITK, PSAT1, KRT18, CARD10,
MTR, APOC1, NCR3, SPAG6, PCSK7, PAF1, CD22, IGH, CKAP5, GSDMA, DCXR, EEF1A1P6, GPS1, HBB, PSAP, ZNF436, GPR68, PTPRU, SIX1, UNC13B, AGTR1

Gene set: dermatitis
A skin disease characterized by itchy, erythematous, vesicular, weeping and crusting patches of skin. (Human Disease Ontology, DOID_2723)
